GO term: activin responsive factor complex
Species: Mus musculus
Database: Gene Ontology annotations
Description: A transcriptionally active complex that binds to an activin response element (ARE) in the promoter of target genes, and is composed of two SMAD2 proteins, one SMAD4 protein and a Forkhead activin signal transducer (FAST) transcription factor.
Identifier: GO:0032444
Synonyms: ARF complex
Parent terms: is a RNA polymerase II transcription regulator complex
Aspect: cellular component
Evidence codes: IBA biological aspect of ancestor; IDA direct assay; IEA electronic annotation; ISO sequence orthology

Genes annotated directly (3):
- Smad2 (SMAD family member 2): part of, IEA; ISO
- Smad4 (SMAD family member 4): part of, IEA; ISO
- Foxh1 (forkhead box H1): part of, IDA PMID:10349617; IDA PMID:9858566; IBA; IEA; 1 more
